P4HA2
Homo sapiens, Harmonizome dataset Pathway Commons Protein-Protein Interactions

prolyl 4-hydroxylase, alpha polypeptide II. This gene encodes a component of prolyl 4-hydroxylase, a key enzyme in collagen synthesis composed of two identical alpha subunits and two beta subunits. The encoded protein is one of several different types of alpha subunits and provides the major part of the catalytic site of the active enzyme. In collagen and related proteins, prolyl 4-hydroxylase catalyzes the formation of 4-hydroxyproline that is essential to the proper three-dimensional folding of newly synthesized procollagen chains. Alternatively spliced transcript variants encoding different isoforms have been described. [provided by RefSeq, Jul 2008] (NCBI Entrez Gene Database, 8974)

Link: http://www.ncbi.nlm.nih.gov/gene/8974
Set type: interacting protein
Association: protein-protein associations from low-throughput or high-throughput protein-protein interaction data
Measurement: association by data aggregation

Genes (271):
ABHD10, AIFM1, AKAP8L, ALB, ALDOA, ALYREF, ANXA2, ANXA5, BAG2, BIN1, BTF3, CACYBP, CAD, CALM1, CALR, CALU, CAPZA1, CAPZB, CCT5, CDC37, CDK1, CFL1, CLPB, CLPX, CLTC,
CLU, CMBL, CPS1, CREB3, CSE1L, CTSB, CTSD, DARS1, DCXR, DDX17, DDX5, DHX9, DMWD, DNAJA2, DNAJA3, DNAJB1, DNAJB11, DNAJB5, DNAJB6, EEF1B2, EIF2S2, EIF3B, EIF4A1, ELAVL1, ENO1,
EPRS1, ERO1A, ERP29, F7, FAM27E3, FKBP10, FKBP5, FLNA, FLNC, FTSJ1, GALK1, GANAB, GBF1, GCN1, GLB1, GLUD1, GPRASP2, GRPEL1, GUSB, H1-10, H1-3, H2AX, H2BC7, H4C6, HAX1,
HBB, HEXA, HIBCH, HNRNPA0, HNRNPA1, HNRNPA2B1, HNRNPAB, HNRNPC, HNRNPCL1, HNRNPD, HNRNPDL, HNRNPH3, HNRNPK, HNRNPM, HNRNPR, HNRNPU, HSD17B10, HSP90AA1, HSP90B1, HSPA1B, HSPA1L, HSPA5, HSPA8, HSPA9, HSPB1,
HSPD1, HYOU1, IARS1, ICAM1, IDH3A, ILF2, ILF3, IQGAP2, IRS4, KHDRBS1, LDHB, LGALS3BP, LMNA, LRPPRC, MAGED1, MAGED2, MATR3, MLF2, MSI2, MSN, NACA, NAXE, NDUFA5, NDUFS2, NIPSNAP1,
NIPSNAP2, NISCH, NONO, NPEPPS, NUCLEOLIN, NUP155, NUP93, OAT, P3H1, P4HA1, P4HB, PABPC1, PARP1, PCBP2, PCCA, PCCB, PDCD6, PDIA4, PDIA6, PEF1, PFKP, PGK1, PHLPP1, PIK3R1, PIK3R2,
PIK3R3, PKM, PLOD1, POFUT1, PON2, PPIA, PPP5C, PRDX3, PRDX4, PRDX6, PRKCSH, PRPF8, PRRC2A, PSAP, PSMB3, PSMB4, PSMB6, PSMC2, PSMD11, PSMD2, PSMD7, PTBP1, PTGES2, PTGES3, QARS,
RAB11B, RAD50, RAF1, RCN1, RCN2, RFC3, RMDN1, RPL10, RPL12, RPL13, RPL17, RPL18, RPL22, RPL23, RPL24, RPL31, RPL7, RPL7A, RPL8, RPLP2, RPN2, RPS10, RPS13, RPS16, RPS17,
RPS18, RPS2, RPS23, RPS3A, RPS6, RPS8, RPS9, RSL1D1, RUVBL1, RUVBL2, S100A4, S100A8, SARS2, SCRIB, SDF2, SDF2L1, SDF4, SEC13, SEC16A, SERBP1, SET, SF3B1, SF3B2, SFPQ, SLC25A6,
SNRNP200, SNRPA, SNRPB2, SNRPD2, SOD2, SRM, SRSF1, SSBP1, SUCLG2, SUMF2, SYNCRIP, TAGLN2, TBL1XR1, TIMM50, TKT, TOR1A, TOR1B, TRAP1, TRMT2A, TSNAX, TUBA1A, TUBA1B, TUBB, TUBB4A, TUBB6,
TXNDC12, TXNDC5, UBC, UBR5, USP12, USP46, USP9X, VARS1, VAT1, VPS35, WDR48, WDR6, WDR77, XPOT, XRCC5, YWHAB, YWHAE, YWHAG, YWHAH, YWHAQ, YWHAZ
